induction of programmed cell death
Homo sapiens, Gene Ontology annotations

A process which directly activates any of the steps required for programmed cell death.

Identifier: GO:0012502
Parent terms: is a positive regulation of programmed cell death
Aspect: biological process
Evidence codes: IDA direct assay

Genes annotated directly (1):
- LAPTM5 (lysosomal protein transmembrane 5): involved in, IDA (part of defense response to tumor cell) PMID:19787053
